# congenital disorder of glycosylation

Organism: Xenopus tropicalis
Source: Alliance of Genome Resources disease annotations
Evidence codes: IEA electronic annotation

A carbohydrate metabolic disorder that involves deficient or defective glycosylation of a variety of tissue proteins and/or lipids.

Associated genes (9):
- agl (amylo-alpha-1,6-glucosidase and 4-alpha-glucanotransferase): implicated via orthology, IEA based on agl-1 (Cel)
- alg1 (ALG1, chitobiosyldiphosphodolichol beta-mannosyltransferase): implicated via orthology, IEA based on ALG1 (Sce)
- alg3 (ALG3, alpha-1,3- mannosyltransferase): implicated via orthology, IEA based on ALG3 (Sce)
- atp6ap2 (ATPase, H+ transporting, lysosomal accessory protein 2): implicated via orthology, IEA based on ATP6AP2 (Dme)
- b4galt1 (UDP-Gal:betaGlcNAc beta 1,4- galactosyltransferase, polypeptide 1, gene 1): implicated via orthology, IEA based on B4GALT1 (Hsa)
- b4galt1.2 (UDP-Gal:betaGlcNAc beta 1,4- galactosyltransferase, polypeptide 1, gene 2): implicated via orthology, IEA based on B4GALT1 (Hsa)
- nus1 (NUS1, dehydrodolichyl diphosphate synthase subunit): implicated via orthology, IEA based on NUS1 (Sce)
- ogt (O-linked N-acetylglucosamine (GlcNAc) transferase): implicated via orthology, IEA based on Ogt (Mmu)
- pmm2 (phosphomannomutase 2): implicated via orthology, IEA based on PMM2 (Hsa)

Further genes annotated to more specific terms (57):
- alg11 (ALG11, alpha-1,2-mannosyltransferase)
- alg12 (ALG12, alpha-1,6-mannosyltransferase)
- alg13l (ALG13, UDP-N-acetylglucosaminyltransferase subunit-like)
- alg2 (ALG2, alpha-1,3/1,6-mannosyltransferase)
- alg5 (ALG5, dolichyl-phosphate beta-glucosyltransferase)
- alg6 (ALG6, alpha-1,3-glucosyltransferase)
- alg8 (ALG8, alpha-1,3-glucosyltransferase)
- alg9 (ALG9, alpha-1,2-mannosyltransferase)
- atp6ap1.2 (ATPase, H+ transporting, lysosomal accessory protein 1, gene 2)
- cad (carbamoyl-phosphate synthetase 2, aspartate transcarbamylase, and dihydroorotase)
- camlg (calcium modulating ligand)
- cog1 (component of oligomeric golgi complex 1)
- cog2 (component of oligomeric golgi complex 2)
- cog4 (component of oligomeric golgi complex 4)
- cog5 (component of oligomeric golgi complex 5)
- cog6 (component of oligomeric golgi complex 6)
- cog7 (component of oligomeric golgi complex 7)
- cog8 (component of oligomeric golgi complex 8)
- ctns (cystinosin, lysosomal cystine transporter)
- ddost (dolichyl-diphosphooligosaccharide--protein glycosyltransferase subunit (non-catalytic))
- dhrsx (dehydrogenase/reductase (SDR family) X-linked)
- dolk (dolichol kinase)
- dpagt1 (dolichyl-phosphate (UDP-N-acetylglucosamine) N-acetylglucosaminephosphotransferase 1 (GlcNAc-1-P transferase))
- dpm1 (dolichyl-phosphate mannosyltransferase polypeptide 1, catalytic subunit)
- dpm2 (dolichyl-phosphate mannosyltransferase polypeptide 2, regulatory subunit)
- dpm3 (dolichyl-phosphate mannosyltransferase polypeptide 3)
- edem3 (ER degradation enhancer, mannosidase alpha-like 3)
- galnt2 (polypeptide N-acetylgalactosaminyltransferase 2)
- get4 (golgi to ER traffic protein 4)
- gmppa (GDP-mannose pyrophosphorylase A)
- igf1 (insulin like growth factor 1)
- igf2 (insulin like growth factor 2)
- igfals (insulin like growth factor binding protein acid labile subunit)
- magt1 (magnesium transporter 1)
- man2b2 (mannosidase, alpha, class 2B, member 2)
- mgat2 (mannosyl (alpha-1,6-)-glycoprotein beta-1,2-N-acetylglucosaminyltransferase)
- mgat2l (alpha-1,6-mannosyl-glycoprotein 2-beta-N-acetylglucosaminyltransferase like)
- mogs (mannosyl-oligosaccharide glucosidase)
- mpdu1 (mannose-P-dolichol utilization defect 1)
- mpi (mannose phosphate isomerase)
- pgm5 (phosphoglucomutase 5)
- pmm1 (phosphomannomutase 1)
- rft1 (RFT1 homolog)
- slc35a1 (solute carrier family 35 (CMP-sialic acid transporter), member A1)
- slc35a2 (solute carrier family 35 member A2)
- slc35c1 (solute carrier family 35 member C1)
- slc37a4 (solute carrier family 37 member 4)
- slc39a8 (solute carrier family 39 (zinc transporter), member 8)
- srd5a3 (steroid 5 alpha-reductase 3)
- ssr4 (signal sequence receptor, delta)
- stt3a (STT3A, subunit of the oligosaccharyltransferase complex (catalytic))
- stt3b (STT3B, catalytic subunit of the oligosaccharyltransferase complex)
- stx5 (syntaxin 5)
- tmem165 (transmembrane protein 165)
- uggt1 (UDP-glucose glycoprotein glucosyltransferase 1)
- vma12 (vacuolar ATPase assembly factor VMA12)
- vma22 (vacuolar ATPase assembly factor VMA22)

Identifier: DOID:5212
Synonyms: carbohydrate-deficient glycoprotein syndrome; carbohydrate-deficient glycoprotein syndromes; congenital disorders of glycosylation
Parent terms: is a physical disorder; is a carbohydrate metabolic disorder
Child terms with annotated genes: congenital disorder of glycosylation type I (33); congenital disorder of glycosylation type II (29); developmental and epileptic encephalopathy 50 (1); alacrima, achalasia, and impaired intellectual development syndrome (1)
